# Spironolactone

Organism: Homo sapiens
Source: Harmonizome dataset HMDB Metabolites of Enzymes
Set type: metabolite
Association: protein-metabolite associations by manual literature curation
Measurement: association by literature curation

A steroid lactone that is 17alpha-pregn-4-ene-21,17-carbolactone substituted by an oxo group at position 3 and an alpha-acetylsulfanyl group at position 7. (Chemical Entities of Biological Interest Ontology, CHEBI_9241)

Genes (7):
CYP2C8 ABCB1 SLCO1A2 NR3C2 ABCC2 AR CYP11B1

Link: http://www.hmdb.ca/metabolites/HMDB14565
